Organism: Drosophila melanogaster
Source: Alliance of Genome Resources disease annotations
Evidence codes: IEA electronic annotation

Associated genes (2):
- CG11760 (uncharacterized protein): implicated via orthology, IEA based on TMEM216 (Hsa)
- TMEM216 (Transmembrane protein 216): implicated via orthology, IEA based on TMEM216 (Hsa)

Disease: Joubert Syndrome 2
A Joubert syndrome characterized by molar tooth sign on brain MRI, hypotonia, developmental delay, oculomotor apraxia, and breathing abnormalities that has material basis in mutation in the TMEM216 gene on chromosome 11q12.2.
Identifier: DOID:0110988
Synonyms: Cerebellooculorenal syndrome 2; CORS2; JBTS2; JOUBERT SYNDROME TYPE 2
Parent terms: is a Joubert syndrome; is a cystic kidney disease; is a Eye Abnormalities
